PTEN
Homo sapiens, Harmonizome dataset MSigDB Cancer Gene Co-expression Modules

phosphatase and tensin homolog. This gene was identified as a tumor suppressor that is mutated in a large number of cancers at high frequency. The protein encoded by this gene is a phosphatidylinositol-3,4,5-trisphosphate 3-phosphatase. It contains a tensin like domain as well as a catalytic domain similar to that of the dual specificity protein tyrosine phosphatases. Unlike most of the protein tyrosine phosphatases, this protein preferentially dephosphorylates phosphoinositide substrates. It negatively regulates intracellular levels of phosphatidylinositol-3,4,5-trisphosphate in cells and functions as a tumor suppressor by negatively regulating AKT/PKB signaling pathway. The use of a non-canonical (CUG) upstream initiation site produces a longer isoform that initiates translation with a leucine, and is thought to be preferentially associated with the mitochondrial inner membrane. This longer isoform may help regulate energy metabolism in the mitochondria. A pseudogene of this gene is found on chromosome 9. Alternative splicing and the use of multiple translation start codons results in multiple transcript variants encoding different isoforms. [provided by RefSeq, Feb 2015] (NCBI Entrez Gene Database, 5728)

Link: http://www.broadinstitute.org/gsea/msigdb/cards/MORF_PTEN
Set type: co-expressed gene
Association: gene-gene associations by co-expression of genes across collections of microarray samples
Measurement: gene expression by microarray or RNA-seq

Genes (85):
ABCB10, AQP7, ARFGEF2, ATF2, ATP6V0A2, BNIP1, BRD1, CDYL, CNTN6, COX6A2, CPEB3, CTRL, CYP11A1, DNAJC16, ELAVL2, FNTB, FOSL1, FRY, FRYL, GJB5, GLE1, GPATCH8, GPR19, GRIK5, HNF1A,
IGKV7-3, IL13RA1, IL16, INPP5E, JADE3, JRK, KIAA0586, KRR1, KRT2, KRT33A, KRT86, MAGEA9, MC5R, MFN1, MGA, MLLT10, MSH3, MSL3, NFX1, NR1I2, NRTN, NTNG2, P2RY10, PAX9, PAXIP1,
PHF10, PIAS2, PIK3CB, POLR2K, POP4, POU6F1, PPP1R3D, PSMF1, PTBP3, PTEN, PVR, RAP2C, RBMXL1, RPS6KA5, SCAMP1, SLC33A1, STAG1, SULT2B1, SULT4A1, SYT5, TBC1D22A, TBX19, TFDP2, TMEM11, UBE4B,
WBP4, WIPF2, ZBTB14, ZBTB22, ZNF134, ZNF157, ZNF253, ZNF266, ZNF500, ZP2
